Mycena viridimarginata: curated Gene Ontology annotations
Source: UniProt-GOA
Evidence codes: ISS sequence or structural similarity

mitochondrial inner membrane (cellular component, GO:0005743)
- COB (Cytochrome b): located in, ISS
